Phenotype: Reduced circulating alpha-L-fucosidase activity
Species: Homo sapiens
Database: Human Phenotype Ontology gene annotations
Description: Activity of the enzyme alpha-L-fucosidase below the lower limit of normal.
Identifier: HP:0034727
Parent terms: is a Abnormal circulating alpha-L-fucosidase activity

Genes with this phenotype in their diseases (1):
- FUCA1 (alpha-L-fucosidase 1): fucosidosis (OMIM:230000, 11/11)
